Tanycytes, Hypothalamus
Mus musculus, singleCellBase

Papers: Tanycyte-Independent Control of Hypothalamic Leptin Signaling | The cellular and molecular landscape of hypothalamic patterning and differentiation from embryonic to late postnatal development
Tissue: Hypothalamus

Markers, PMID 30941008 (1):
Rax

Markers, PMID 32868762 (1):
Rax
